hereditary hypophosphatemic rickets with hypercalciuria
Caenorhabditis elegans, Alliance of Genome Resources disease annotations

A rickets that has material basis in increased serum 1,25-dihydroxyvitamin D levels and increased intestinal calcium absorption and is characterized by the presence of hypophosphatemia secondary to renal phosphate wasting, radiographic and/or histologic evidence of rickets, limb deformities, muscle weakness, and bone pain.

Identifier: DOID:0050947
Synonyms: AUTOSOMAL RECESSIVE HYPOPHOSPHATEMIC BONE DISEASE; HHRH; hypercalciuric rickets; hypophosphatemic rickets with hypercalciuria; SLC34A3-RELATED CONDITION; SLC34A3-RELATED DISORDERS
Parent terms: is a digenic disease; is a Hypercalciuria; is a Familial Hypophosphatemic Rickets
Evidence codes: IEA electronic annotation

Associated genes (1):
- ZK563.2 (Sodium-dependent phosphate transport protein 2B): implicated via orthology, IEA based on SLC34A1 (Hsa), SLC34A3 (Hsa), Slc34a1 (Mmu)
